# 1q44 microdeletion syndrome

Organism: Homo sapiens
Source: Orphanet rare diseases and associated genes

1q44 microdeletion syndrome is a newly described syndrome associated with facial dysmorphism, developmental delay, in particular of expressive speech, seizures and hypotonia.

Associated genes (1):
- HNRNPU (heterogeneous nuclear ribonucleoprotein U): role in the phenotype, PMID:28283832

Identifier: ORPHA:238769
Parent terms: is a Partial deletion of the long arm of chromosome 1 syndrome
